Gene set: PI3K/AKT activation
Species: Homo sapiens
Database: Harmonizome dataset Reactome Pathways 2014
Link: http://www.reactome.org/PathwayBrowser/#/R-HSA-198203
Set type: pathway

Genes (103):
FOXO3, AGO1, GRB2, IRS1, PDGFB, TRIB3, FGF10, FGF4, BTC, TNRC6C, NGF, FGFR3, ERBB4, PDGFA, FGF3, MIR26A2, NRG4, FGFR4, MLST8, LCK, TNRC6B, NRG2, AKT3, PDPK1, AGO2,
EGFR, CDKN1B, MIR26A1, FGFR1, FGF8, FGF1, AKT2, AKT1S1, AGO3, FGF18, GSK3B, FGF16, NR4A1, FGF22, KL, CD80, PTPN11, PDGFRB, NTRK1, RHOA, FGF7, MOV10, PIK3CB, TNRC6A, NRG3,
FOXO1, MTOR, FGF19, ERBB3, PIK3CA, PIK3R2, PIK3R3, PIK3R1, CD86, HBEGF, KIT, FGF2, FGF17, FGF5, TRAT1, FGF23, FGF6, CD28, AGO4, MAPKAP1, FRS2, FGF9, ERBB2, FYN, EREG,
CDKN1A, PTEN, MDM2, PHLPP2, EGF, RICTOR, FOXO4, BAD, FGFR2, KLB, KITLG, CASP9, THEM4, PIK3CD, NRG1, FGF20, CD19, PDGFRA, IRS2, GSK3A, RPS6KB2, CREB1, CHUK, TSC2, GAB1,
PHLPP1, AKT1, VAV1
